GO term: histone H3K36 acetyltransferase activity
Species: Candidozyma auris
Database: Gene Ontology annotations
Description: Catalysis of the reaction: acetyl-CoA + histone H3 L-lysine (position 36) = CoA + histone H3 N6-acetyl-L-lysine (position 36).
Identifier: GO:0044018
Synonyms: histone acetylase activity (H3-K36 specific); histone acetyltransferase activity (H3-K36 specific); histone H3-K36 acetyltransferase activity; histone lysine N-acetyltransferase activity (H3-K36 specific)
Parent terms: is a histone H3 acetyltransferase activity
Aspect: molecular function
Evidence codes: IMP mutant phenotype

Genes annotated directly (1):
- GCN5 (histone acetyltransferase GCN5): enables, IMP PMID:40394068
